histone H3K36 demethylase activity
Sus scrofa, Gene Ontology annotations

Catalysis of the removal of a methyl group from a modified lysine residue at position 36 of the histone H3 protein. This is a dioxygenase reaction that is dependent on Fe(II) and 2-oxoglutarate.

Identifier: GO:0051864
Synonyms: [histone-H3]-lysine-36 demethylase activity; histone demethylase activity (H3-K36 specific); histone H3-K36 demethylase activity; histone H3-lysine-36 demethylase activity; histone H3-methyl-lysine-36 demethylase activity; histone-lysine (H3-K36) demethylase activity
Parent terms: is a 2-oxoglutarate-dependent dioxygenase activity; is a histone H3 demethylase activity
Child terms with annotated genes: histone H3K36me/H3K36me2 demethylase activity (2); histone H3K36me2/H3K36me3 demethylase activity (1)
Aspect: molecular function
Evidence codes: IBA biological aspect of ancestor; IEA electronic annotation

Genes annotated directly (6):
- KDM4C (lysine demethylase 4C): enables, IBA; IEA
- PHF8 (PHD finger protein 8): enables, IEA
- KDM4B (lysine demethylase 4B): enables, IEA
- KDM7A (lysine demethylase 7A): enables, IEA
- RIOX1 (ribosomal oxygenase 1): enables, IBA; IEA
- KDM4A (lysine demethylase 4A): enables, IBA; IEA

Further genes annotated to more specific terms (1):
KDM2A
